aorta cell line
Homo sapiens, Harmonizome dataset TISSUES Text-mining Tissue Protein Expression Evidence Scores

Set type: tissue
Association: protein-tissue associations from automated text-mining of biomedical literature
Measurement: association by text-mining

Genes (278):
TRPC6, KCNQ5, ITPR1, TAGLN, PGM5, EDNRA, GJA5, ITPR3, GJA1, UCN, NOX1, EDN1, MAPK14, AVP, TRPC1, AFAP1, AFAP1L1, TRPC4, AFAP1L2, CTTN, TRPC5, CALM3, CALM2, CALM1, PSMC6,
AKT1, NPR2, SRF, MYLK, PTGFR, SRC, JUN, KCNQ4, GJA4, MYH11, SLC9B2, MOSPD3, ADCY2, TRPC3, MYOCD, STIM2, CRHR2, DNAH8, P4HA1, P4HA2, CRHR1, HOXA6, XPNPEP3, HOXA4, EDN3,
MAP3K9, SELENOT, VCL, SKI, PDGFB, RBPJ, CDK2, CAV1, FOS, DGKE, FANCL, NOTCH3, S100A11, PURB, TH, XPNPEP2, ARHGAP35, CRH, NPPA, NPPC, ORAI2, CTNNBIP1, NOTCH4, ACTB, NDRG4,
SARDH, GUCY2C, NPR1, UCN3, GRK4, ZYX, ACTG1, SVIL, INS, C12orf57, GSS, CNN1, MTX1, CPA2, KNG1, DECR1, CDX1, MYEF2, UTRN, SUPT20H, RHOB, EDN2, CIB1, MAPK8, RYR1,
INSR, IGF1, CDX4, PLD2, PLA2G1B, TPM1, PNPLA2, ORAI3, RPS6KB1, HOXD9, NOX4, GSTA3, GSTA4, GSTA2, DGKZ, HEY1, GSTA1, STC2, USF2, MTOR, TPM4, CDK4, PPP1R12A, MMP9, MMP2,
S100A6, CA4, CAV2, HSPH1, RALB, SLC36A1, TACC3, MYH10, ERP29, CNGA2, JAG1, AKR1B1, DGKA, HOXA9, AGTR1, MYO1C, CALD1, FKBP1A, RALGDS, MAPK3, BCAT1, GLB1, ATP5PF, CCND1, ANGPTL6,
GJC1, MMEL1, CREG1, STIM1, ATP2C1, SPP1, CDC42, AASDHPPT, PLOD2, MS4A1, IFITM3, GIT1, SLC25A16, CREB1, GATA6, FHL1, ATF1, GNAQ, CASP3, GRB2, RNASEH2A, GSTP1, ELN, KAT5, GNB1,
SORL1, TRAF2, GRP, ELL, PFKM, DRD3, MAPK1, PCNA, TRPM4, CACNA1H, ADRA2B, VASP, GRAP2, MMP10, IGBP1, NTS, CPM, C19orf48P, MME, S100A4, PI3, PTGS2, GMNN, NR3C2, SOD2,
HCN2, OLR1, RB1, DRD2, PDS5B, ARAF, NDUFB9, CAMKK2, ACD, SCNN1B, HOXA5, IGKV1-17, KCNJ11, DBH, MEIS1, IFITM2, CLCN3, ASNS, ABCC3, SCNN1G, ASIC1, ARF1, RPS6, AOC3, MVP,
SGPL1, KCNJ12, UCN2, PTGDR, P4HTM, BCKDHB, NEXN, RGS2, AFDN, CACNA1G, HBEGF, CSNK2A1, PLOD1, S100A10, NPEPPS, KCNJ8, HOXA10, APOD, HEY2, MBTPS1, RNASEL, NAGA, PRKG1, PBX1, PRKD1,
ARHGAP1, HDAC5, RYR3, CLCA4, ARRB2, SMAD3, ACTA2, PTH1R, ANXA6, NKX2-5, RFC2, ANXA7, PRKAR1A, SERPIND1, KEL, DAD1, PGF, TACR1, AKT3, PHB1, NHERF1, XPNPEP1, TACR3, SCN5A, PTK2B,
TPM2, CLCA2, LAMP2
